Hydroxyflutamide
Homo sapiens, DSigDB

Evidence: PubChem bioassay activity

Targets (4):
- AR (androgen receptor): Ratio Potency (uM) 1.89996 uM; Potency 2.4832 uM; Ratio Potency (uM) 3.27771 uM; Potency 3.5077 uM
- TDP1 (tyrosyl-DNA phosphodiesterase 1): Potency 14.581 uM
- ESR1 (estrogen receptor 1): Potency 55.5927 uM; ER Potency (uM) 58.8867 uM
- NFE2L2 (NFE2 like bZIP transcription factor 2): Potency 22.3837 uM; Potency 27.8623 uM; Ratio Potency (uM) 38.6752 uM; Ratio Potency (uM) 40.1191 uM
